Organism: Homo sapiens
Source: miEAA, GO Annotations indirect mature

microRNAs (6):
- hsa-miR-21-5p
- hsa-miR-346
- hsa-miR-4323
- hsa-miR-4690-3p
- hsa-miR-5685
- hsa-miR-6840-3p

microRNA set: TAP complex (GO:0042825)
